vertical bristle 2
Drosophila melanogaster, FlyBase phenotype annotations (phenotypic class, or the anatomical structure affected)

The second-most anterior vertical bristle (Eichler et al., 2024). It is a large bristle that curves outwards (Eichler et al., 2024).

Identifier: FBbt:00004123
Synonyms: exterior vertical bristle; outer vertical bristle; Vt 2 bristle; vte bristle
Parent terms: is a vertical bristle

Genes whose perturbation gives this phenotype (12):
- CtBP (C-terminal Binding Protein): CtBP<87De-10> (somatic clone - Minute background) PMID:20730908
- ss (spineless): ss<37b>
- Ubx (Ultrabithorax): Ubx<A>
- H (Hairless): H<11>
- dwg (deformed wings): dwg<7> PMID:4624778
- rst (roughest): rst<4>; rst<5>
- ptc (patched): ptc<16> (somatic clone, increased number) PMID:14704176
- wds (will die slowly): wds<1> PMID:4624778; wds<1> PMID:4631596; wds<5> PMID:4624778; 1 more
- eya (eyes absent): eya<4>
- pb (proboscipedia): pb<hs.PB> PMID:7882980
- Fas2 (Fasciclin 2): Fas2<EB112> (somatic clone) PMID:7479828; Fas2<EB112> PMID:7479828
- Zw10 (Zeste-white 10): Zw10<4> PMID:4631596; Zw10<5> PMID:4631596
